Kidney_IbanezDeCaceres06_28genes
Homo sapiens, GeneSigDB

Table 1. Up-regulated genes identified by intuitive selection NOTE: The initial statistical analysis addressed the question of whether there are genes in all microarrays of the experiment  which are differentially expressed in the treated cells compared with nontreated controls. Twenty-seven genes showed 3-fold up-regulation in at least three of the four cell lines and follow the intuitive selection criteria described. The IGFBP1 gene was selected because of up-regulation in both clear cell lines but neither of the papillary cell lines.

Tissue: Kidney
Study organism: Human
Platform: Custom cDNA Array
Source paper: PMID 16707423, Table11

Genes (25):
BIRC3, BIRC5, C10orf95, CCL20, CCN2, CLU, COL1A1, CXCL8, CYCS, GADD45A, GDF15, IER3, IGFALS, IGFBP1, IGFBP3, INHBA, NFKBIA, PLAU, PNP, SAA1, TFDP3, TFPI2, TGM2, TNXB, VCX
